Disease: Atopy
Species: Homo sapiens
Database: DisGeNET, all sources
UMLS: C0392707
Class: Pathologic Function

Score 0.1 to 0.3 (6):
MAP3K5 SLC19A1 CEP350 FNDC3A BBS9 COL6A5
